Organism: Canis lupus familiaris
Source: Gene Ontology annotations
Aspect: biological process
Evidence codes: IBA biological aspect of ancestor; IEA electronic annotation

Genes annotated directly (1):
- MTOR (mechanistic target of rapamycin kinase): involved in, IBA; IEA

Genes annotated directly: involved in, IEA (7):
- PINK1 (PTEN induced kinase 1)
- SMCR8 (SMCR8-C9orf72 complex subunit)
- QSOX1 (quiescin sulfhydryl oxidase 1)
- LZTS1 (leucine zipper tumor suppressor 1)
- USP36 (ubiquitin specific peptidase 36)
- LRRK2 (leucine rich repeat kinase 2)
- EGFR (epidermal growth factor receptor)

Further genes annotated to more specific terms (15):
- CLEC16A (C-type lectin domain containing 16A)
- FBXL4 (F-box and leucine rich repeat protein 4)
- FEZ2 (fasciculation and elongation protein zeta 2)
- HDAC6 (histone deacetylase 6)
- MTM1 (myotubularin 1)
- NUPR1 (nuclear protein 1, transcriptional regulator)
- PHF23 (PHD finger protein 23)
- PPTC7 (protein phosphatase targeting COQ7)
- RUBCN (rubicon autophagy regulator)
- SCFD1 (sec1 family domain containing 1)
- TMEM39A (transmembrane protein 39A)
- TSPO (translocator protein)
- UBQLN4 (ubiquilin 4)
- USP30 (ubiquitin specific peptidase 30)
- VPS13C (vacuolar protein sorting 13 homolog C)

GO term: negative regulation of macroautophagy
Any process that stops, prevents, or reduces the frequency, rate or extent of macroautophagy.
Identifier: GO:0016242
Synonyms: down regulation of macroautophagy; down-regulation of macroautophagy; downregulation of macroautophagy; negative regulation of starvation-induced autophagy
Parent terms: is a negative regulation of autophagy; is a regulation of macroautophagy
Regulates: negatively regulates macroautophagy
Child terms with annotated genes: negative regulation of autophagosome maturation (5); negative regulation of mitophagy (6); negative regulation of autophagosome assembly (9); negative regulation of aggrephagy (1)
